# ventricular hypoplasia

Organism: Mus musculus
Source: Mouse Genome Informatics, Mammalian Phenotype annotations of single-gene genotypes

decrease in the number of normal cells in normal arrangement in the heart ventricle, typically resulting in decreased size

Genes whose perturbation gives this phenotype (25):
- Bmp10 (bone morphogenetic protein 10): Bmp10<tm1Shou>/Bmp10<tm1Shou> PMID:15073151
- Cyp51 (cytochrome P450, family 51): Cyp51<tm1.1Bfro>/Cyp51<tm1.1Bfro> PMID:21705796
- Epo (erythropoietin): Epo<tm1Jae>/Epo<tm1Jae> PMID:10409505
- Epor (erythropoietin receptor): Epor<tm1Jae>/Epor<tm1Jae> PMID:10409505
- Foxm1 (forkhead box M1): Foxm1<tm1.1Rhc>/Foxm1<tm1.1Rhc> PMID:17366632
- Gab1 (growth factor receptor bound protein 2-associated protein 1): Gab1<tm1Thir>/Gab1<tm1Thir> PMID:10779359
- Grk2 (G protein-coupled receptor kinase 2): Grk2<tm1Mca>/Grk2<tm1Mca> PMID:8917529
- Hand1 (heart and neural crest derivatives expressed 1): Hand1<tm2.1Jcc>/Hand1<tm2.1Jcc> PMID:23911935
- Lats2 (large tumor suppressor 2): Lats2<tm1Raz>/Lats2<tm1Raz> PMID:15343267
- Med1 (mediator complex subunit 1): Med1<tm1Jkr>/Med1<tm1Jkr> PMID:11724781; Med1<tm1.1Mpk>/Med1<tm1.1Mpk> PMID:14500757
- Med24 (mediator complex subunit 24): Med24<tm1Rgr>/Med24<tm1Rgr> PMID:12093747
- Mef2c (myocyte enhancer factor 2C): Mef2c<tm1Eno>/Mef2c<tm1Eno> PMID:9162005; Mef2c<tm1.1Jjs>/Mef2c<tm1.1Jjs> PMID:16106363
- Mospd3 (motile sperm domain containing 3): Mospd3<Gt(PT1-ATG)124Wrst>/Mospd3<Gt(PT1-ATG)124Wrst> PMID:15533722
- Naca (nascent polypeptide-associated complex alpha polypeptide): Naca<tm1Dsr>/Naca<tm1Dsr> PMID:21071677
- Nprl3 (nitrogen permease regulator-like 3): Nprl3<tm1.1Drhi>/Nprl3<tm1.1Drhi> PMID:22538705
- Pard3 (par-3 family cell polarity regulator): Pard3<tm1.1Shoh>/Pard3<tm1.1Shoh> PMID:16510507
- Pbrm1 (polybromo 1): Pbrm1<tm1Rtj>/Pbrm1<tm1Rtj> PMID:15601824
- Pitx2 (paired-like homeodomain transcription factor 2): Pitx2<tm1Rsd>/Pitx2<tm1Rsd> PMID:10499586
- Prdm16 (PR domain containing 16): Prdm16<Gt(OST67423)Lex>/Prdm16<Gt(OST67423)Lex> PMID:20007998; Prdm16<csp1>/Prdm16<csp1> PMID:20007998
- Rxra (retinoid X receptor alpha): Rxra<tm1Rev>/Rxra<tm1Rev> PMID:7926783; Rxra<tm1Ipc>/Rxra<tm1Ipc> PMID:10675365
- Sec24b (SEC24 homolog B, COPII coat complex component): Sec24b<krb>/Sec24b<krb> PMID:20215345
- Smyd1 (SET and MYND domain containing 1): Smyd1<tm1Dsr>/Smyd1<tm1Dsr> PMID:11923873
- Tab1 (TGF-beta activated kinase 1/MAP3K7 binding protein 1): Tab1<tm1Geny>/Tab1<tm1Geny> PMID:12464436
- Th (tyrosine hydroxylase): Th<tm1Srt>/Th<tm1Srt> PMID:10212311
- Ttn (titin): Ttn<tm1Mgot>/Ttn<tm1Mgot> PMID:17360664

Further genes annotated to more specific terms (89):
Ankrd17 Ate1 Atp2a2 b2b1163Clo b2b1200Clo b2b1430Clo b2b1432Clo b2b1519Clo b2b1639Clo b2b1709Clo b2b1963Clo b2b2736Clo b2b3077.2Clo b2b3077Clo b2b3183Clo b2b464Clo b2b520Clo b2b635Clo b2b913Clo Calr Casz1 Cfc1 Cntrl Crebbp Csnk2a1
Dll4 Dnah5 Egln1 Ep300 Fadd Fbln1 Fendrr Fgf16 Fgfr2 Flrt2 Foxh1 Foxp1 Gata4 Gja1 Gys1 Hand2 Itgav Jarid2 Jup Map3k3 Mapk11 Mapk7 Mecom Megf8 Men1
Mmachc Mmp21 Mycn Myl7 Ncoa6 Nek8 Nodal Notch1 Nrg1 Pdlim3 Pkp2 Pparg Rbp4 Rbpj Rbpms Sap130 Sc5d Shc1 Shroom3 Sinhcaf Slc8a1 Slit2 Sptbn1 Srsf5 Tead1
Tgfb2 Tgfbr3 Tmem67 Txnrd2 Ubp1 Vcam1 Vegfa Wasf2 Wnk1 Wnt5a Xirp2 Ywhae Zfp36l1 Zfpm2

Identifier: MP:0000279
Synonyms: hypoplasia of ventriculum; hypoplastic ventriculum
Parent terms: is a small heart; is a abnormal heart ventricle morphology
Child terms with annotated genes: heart right ventricle hypoplasia (20); heart left ventricle hypoplasia (12); ventricle myocardium hypoplasia (71)
